GO term: regulation of renal sodium excretion
Species: Mus musculus
Database: Gene Ontology annotations
Description: Any process that modulates the amount of sodium excreted in urine over a unit of time.
Identifier: GO:0035813
Parent terms: is a regulation of excretion; is a regulation of renal system process
Regulates: regulates renal sodium excretion
Child terms with annotated genes: negative regulation of renal sodium excretion (1); positive regulation of renal sodium excretion (3)
Aspect: biological process
Evidence codes: IEA electronic annotation; IMP mutant phenotype; ISO sequence orthology

Genes annotated directly (1):
- Corin (corin, serine peptidase): involved in, IMP PMID:22418978; ISO; IEA

Further genes annotated to more specific terms (4):
Edn1, Drd2, Spx, Trpv1
